Huntington Disease
Homo sapiens, Harmonizome dataset CTD Gene-Disease Associations

A neurodegenerative disease and an autosomal dominant disease that is characterized by unwanted choreatic movements, behavioral and psychiatric disturbances and dementia and has_material_basis_in expansion of CAG triplet repeats (glutamine) resulting in neuron degeneration affecting muscle coordination, cognitive abilities. (Human Disease Ontology, DOID_12858)

Link: http://ctdbase.org/detail.go?type=disease&acc=MESH:D006816
Set type: disease
Association: gene-disease associations by manual literature curation
Measurement: association by literature curation

Genes (21):
CNR1, RCAN1, AIFM1, HTT, OGG1, GDNF, FAAH, DIABLO, STK11, IP6K2, BDNF, BCL2, CAT, CASP3, APP, TNF, DRD2, DRD1, GSK3B, CASP7, AKT1
